Organism: Homo sapiens
Source: DSigDB
Evidence: ChEMBL activity

Targets (2):
- MDM2 (MDM2 proto-oncogene)
- TP53 (tumor protein p53)

Compound: nutlin-3A
